Organism: Homo sapiens
Source: Harmonizome dataset HPO Gene-Disease Associations
Set type: phenotype
Association: gene-phenotype associations by mapping disease genes to disease phenotypes
Measurement: association by data aggregation

Genes (74):
- APC (APC regulator of Wnt signaling pathway)
- BMPR1A (bone morphogenetic protein receptor type 1A)
- CAVIN1 (caveolae associated protein 1)
- CFM1 (cystic fibrosis modifier 1)
- CFTR (CF transmembrane conductance regulator)
- CTLA4 (cytotoxic T-lymphocyte associated protein 4)
- CTNNB1 (catenin beta 1)
- ECE1 (endothelin converting enzyme 1)
- EDN3 (endothelin 3)
- EDNRB (endothelin receptor type B)
- EFEMP2 (EGF-like fibulin extracellular matrix protein 2)
- EPCAM (epithelial cell adhesion molecule)
- ERCC2 (ERCC excision repair 2, TFIIH core complex helicase subunit)
- ERCC3 (ERCC excision repair 3, TFIIH core complex helicase subunit)
- EWSR1 (EWS RNA binding protein 1)
- F5 (coagulation factor V)
- FAH (fumarylacetoacetate hydrolase)
- FBLN5 (fibulin 5)
- FOXP3 (forkhead box P3)
- GDNF (glial cell derived neurotrophic factor)
- GTF2H5 (general transcription factor IIH subunit 5)
- GUCY2C (guanylate cyclase 2C)
- HLA-DPB1 (major histocompatibility complex, class II, DP beta 1)
- HMBS (hydroxymethylbilane synthase)
- JAK2 (Janus kinase 2)
- JAK3 (Janus kinase 3)
- KIT (KIT proto-oncogene, receptor tyrosine kinase)
- KRAS (KRas proto-oncogene, GTPase)
- L1CAM (L1 cell adhesion molecule)
- LRRFIP2 (LRR binding FLII interacting protein 2)
- MEFV (MEFV innate immunity regulator, pyrin)
- MLH1 (mutL homolog 1)
- MLH3 (mutL homolog 3)
- MNX1 (motor neuron and pancreas homeobox 1)
- MSH2 (mutS homolog 2)
- MSH6 (mutS homolog 6)
- MT-CO1 (mitochondrially encoded cytochrome c oxidase I)
- MT-CO2 (mitochondrially encoded cytochrome c oxidase II)
- MT-CO3 (mitochondrially encoded cytochrome c oxidase III)
- MT-ND1 (mitochondrially encoded NADH dehydrogenase 1)
- MT-ND4 (mitochondrially encoded NADH dehydrogenase 4)
- MT-ND5 (mitochondrially encoded NADH dehydrogenase 5)
- MT-ND6 (mitochondrially encoded NADH dehydrogenase 6)
- MT-TF (mitochondrially encoded tRNA phenylalanine)
- MT-TH (mitochondrially encoded tRNA histidine)
- MT-TL1 (mitochondrially encoded tRNA leucine 1 (UUA/G))
- MT-TQ (mitochondrially encoded tRNA glutamine)
- MT-TS1 (mitochondrially encoded tRNA serine 1 (UCN))
- MT-TS2 (mitochondrially encoded tRNA serine 2 (AGU/C))
- MT-TW (mitochondrially encoded tRNA tryptophan)
- MTRFR (mitochondrial translation release factor in rescue)
- MVK (mevalonate kinase)
- NOTCH3 (notch receptor 3)
- NRTN (neurturin)
- PDGFRA (platelet derived growth factor receptor alpha)
- PDGFRB (platelet derived growth factor receptor beta)
- PIK3CA (phosphatidylinositol-4,5-bisphosphate 3-kinase catalytic subunit alpha)
- PMS1 (PMS1 homolog 1, mismatch repair system component)
- PMS2 (PMS1 homolog 2, mismatch repair system component)
- PRTN3 (proteinase 3)
- PTEN (phosphatase and tensin homolog)
- PTPN22 (protein tyrosine phosphatase non-receptor type 22)
- RET (ret proto-oncogene)
- SDHA (succinate dehydrogenase complex flavoprotein subunit A)
- SDHB (succinate dehydrogenase complex iron sulfur subunit B)
- SDHC (succinate dehydrogenase complex subunit C)
- SDHD (succinate dehydrogenase complex subunit D)
- SLC6A8 (solute carrier family 6 member 8)
- SOX10 (SRY-box transcription factor 10)
- STK11 (serine/threonine kinase 11)
- TBCE (tubulin folding cofactor E)
- TGFBR2 (transforming growth factor beta receptor 2)
- TNFRSF1A (TNF receptor superfamily member 1A)
- WT1 (WT1 transcription factor)

Set: gastrointestinal obstruction
Link: http://compbio.charite.de/hpoweb/showterm?id=HP:0004796
